# ZNF557

Organism: Homo sapiens
Source: miEAA, miRTarBase mature

microRNAs (80):
hsa-miR-1228-3p, hsa-miR-1251-3p, hsa-miR-1273h-5p, hsa-miR-1277-5p, hsa-miR-130b-5p, hsa-miR-149-3p, hsa-miR-17-3p, hsa-miR-1825, hsa-miR-1827, hsa-miR-191-3p, hsa-miR-1915-3p, hsa-miR-25-3p, hsa-miR-29b-2-5p, hsa-miR-302c-3p, hsa-miR-30b-3p, hsa-miR-30c-1-3p, hsa-miR-30c-2-3p, hsa-miR-3122, hsa-miR-3144-3p, hsa-miR-3146, hsa-miR-3155a, hsa-miR-3155b, hsa-miR-3160-3p, hsa-miR-3190-3p, hsa-miR-3665,
hsa-miR-3681-5p, hsa-miR-3689a-3p, hsa-miR-3689b-3p, hsa-miR-3689c, hsa-miR-3913-5p, hsa-miR-4487, hsa-miR-449c-3p, hsa-miR-450a-1-3p, hsa-miR-4639-3p, hsa-miR-4668-5p, hsa-miR-4679, hsa-miR-4726-3p, hsa-miR-4728-5p, hsa-miR-4736, hsa-miR-4753-3p, hsa-miR-484, hsa-miR-485-5p, hsa-miR-520f-3p, hsa-miR-552-5p, hsa-miR-558, hsa-miR-603, hsa-miR-6077, hsa-miR-6089, hsa-miR-6499-3p, hsa-miR-6513-5p,
hsa-miR-659-3p, hsa-miR-6764-5p, hsa-miR-6779-5p, hsa-miR-6780a-5p, hsa-miR-6785-5p, hsa-miR-6788-5p, hsa-miR-6793-3p, hsa-miR-6799-5p, hsa-miR-6800-3p, hsa-miR-6808-5p, hsa-miR-6817-3p, hsa-miR-6840-3p, hsa-miR-6849-5p, hsa-miR-6866-5p, hsa-miR-6873-3p, hsa-miR-6883-5p, hsa-miR-6884-5p, hsa-miR-6893-5p, hsa-miR-7-5p, hsa-miR-7106-5p, hsa-miR-7110-3p, hsa-miR-7977, hsa-miR-8086, hsa-miR-8087, hsa-miR-8485,
hsa-miR-875-5p, hsa-miR-887-5p, hsa-miR-889-3p, hsa-miR-9-5p, hsa-miR-940
